Relations of Homo sapiens SNORD34 in curated interaction databases, through Pathway Commons

SNORD34 interacts with RNA28S5 (IntAct) [PMID 27184079]; SIRT7 (BioGRID) [PMID 26867678].